# regulation of PERK-mediated unfolded protein response

Organism: Homo sapiens
Source: Gene Ontology annotations
Aspect: biological process
Evidence codes: TAS traceable author statement

Any process that modulates the frequency, rate or extent of the PERK-mediated unfolded protein response.

Genes annotated directly (1):
- HSPA5 (heat shock protein family A (Hsp70) member 5): involved in, TAS PMID:22934019

Further genes annotated to more specific terms (14):
AKT1, ATAD3A, NCK2, NCK1, DDRGK1, PPP1R15B, AGR2, BOK, PTPN1, AKT2, ABCA7, AKT3, TMEM33, PPP1R15A

Identifier: GO:1903897
Synonyms: regulation of endoplasmic reticulum unfolded protein response; PERK signaling; regulation of PERK branch of UPR; regulation of PKR-like ER kinase signal transduction; regulation of UPR signaling by PERK stress sensor
Parent terms: is a regulation of endoplasmic reticulum unfolded protein response
Regulates: regulates PERK-mediated unfolded protein response
Child terms with annotated genes: negative regulation of PERK-mediated unfolded protein response (12); positive regulation of PERK-mediated unfolded protein response (3)
